nuclear RNA-directed RNA polymerase complex
Caenorhabditis elegans, Gene Ontology annotations

A complex required for RNAi mediated heterochromatin assembly. In S. pombe this contains RNA-directed RNA polymerase, a putative helicase and a protein containing a pap25 associated domain.

Identifier: GO:0031380
Synonyms: RDRC
Parent terms: is a RNA-directed RNA polymerase complex; is a nuclear protein-containing complex
Aspect: cellular component
Evidence codes: IBA biological aspect of ancestor

Genes annotated directly: part of, IBA (5):
- sosi-1 (DNA2/NAM7 helicase helicase domain-containing protein)
- znfx-1 (NFX1-type zinc finger-containing protein 1 homolog)
- rrf-3 (RNA-directed RNA polymerase)
- ego-1 (RNA-directed RNA polymerase)
- rrf-2 (RNA-directed RNA polymerase)
